Organism: Mus musculus
Source: Enrichr library MGI Mammalian Phenotype Level 4 2024
Set type: genes associated with a phenotype
Resource: http://www.informatics.jax.org/

Genes (12):
Zmpste24 Prkdc Pip Rassf5 Recql4 Ncaph2 Ctsl Runx1 Lama2 Jak3 Nfkb2 Map3k14

Set: Abnormal Thymus Corticomedullary Boundary Morphology MP:0009543
